Neurotensin receptor type 1 (NTSR1)
Therapeutic Target Database, clinical trial target

Gene: NTSR1
Synonyms: NTSR1; NTRH; NTR1; NTR subtype 1; NT-R1; NT-R-1; High-affinity levocabastine-insensitive neurotensin receptor
Class: GPCR rhodopsin
Function: G-protein coupled receptor for the tridecapeptide neurotensin (NTS). Signaling is effected via G proteins that activate a phosphatidylinositol-calcium second messenger system. Signaling leads to the activation of downstream MAP kinases and protects cells against apoptosis.

Drugs by highest clinical status
Phase 2/3: Meclinertant (antagonist)
Terminated: ABS-212 (agonist); CGX-1160 (agonist)
Investigative: Neurotensin(8-13) (inhibitor); JMV449 (agonist); SR48527 (antagonist); HBN-2 (modulator); [3H]meclinertant (antagonist); H-Arg-Arg-Pro-Tyr-Ile-Aac-OH (inhibitor); H-Arg-Arg-Pro-Tyr-N-Me-Ile-Leu-OH (inhibitor); NEUROTENSIN (inhibitor); Demotensin 3 (inhibitor); SR142948A (antagonist); H-Arg-Arg-Pro-Tyr-Ile-N-Me-Leu-OH (inhibitor); Demotensin 1 (inhibitor); H-Arg-N-Me-Arg-Pro-Tyr-Ile-Leu-OH (inhibitor); Demotensin 2 (inhibitor); NT-69-L (modulator); EISAI-1 (agonist); Demotensin 4 (inhibitor); JMV458 (agonist); 4-(4-butylpiperidin-1-yl)-1-o-tolylbutan-1-one (inhibitor)
